nephrotic syndrome type 18
Drosophila melanogaster, Alliance of Genome Resources disease annotations

A familial nephrotic syndrome that has material basis in by homozygous or compound heterozygous mutation in the NUP133 gene on chromosome 1q42.

Identifier: DOID:0080393
Synonyms: NPHS18
Parent terms: is a autosomal recessive disease; is a familial nephrotic syndrome
Evidence codes: IEA electronic annotation

Associated genes (1):
- Nup133 (Nucleoporin 133kD): implicated via orthology, IEA based on NUP133 (Hsa)
